# phosphatidylethanolamine metabolic process

Organism: Saccharomyces cerevisiae S288C
Source: Gene Ontology annotations
Aspect: biological process
Evidence codes: IGI genetic interaction; IMP mutant phenotype

The chemical reactions and pathways involving phosphatidylethanolamine, any of a class of glycerophospholipids in which a phosphatidyl group is esterified to the hydroxyl group of ethanolamine. It is a major structural phospholipid in mammalian systems. It tends to be more abundant than phosphatidylcholine in the internal membranes of the cell and is an abundant component of prokaryotic membranes.

Genes annotated directly (3):
- DDL1 (putative carboxylic ester hydrolase): involved in, IMP PMID:27402848
- CSF1 (Csf1p): acts upstream of or within, IMP (part of GPI anchor biosynthetic process) PMID:35015055
- UPS2 (Ups2p): involved in, IGI with PSD2 PMID:19221197; IGI with PSD1 PMID:19221197; IMP PMID:19221197

Further genes annotated to more specific terms (9):
- CHO1 (CDP-diacylglycerol-serine O-phosphatidyltransferase)
- ALE1 (lysophospholipid acyltransferase)
- PSD1 (phosphatidylserine decarboxylase 1)
- PSD2 (phosphatidylserine decarboxylase 2)
- CKI1 (bifunctional choline kinase/ethanolamine kinase CKI1)
- FMP30 (N-acetylphosphatidylethanolamine-hydrolyzing phospholipase D)
- EPT1 (bifunctional diacylglycerol cholinephosphotransferase/ethanolaminephosphotransferase)
- EKI1 (bifunctional choline kinase/ethanolamine kinase EKI1)
- ECT1 (ethanolamine-phosphate cytidylyltransferase)

Identifier: GO:0046337
Synonyms: phosphatidylethanolamine metabolism
Parent terms: is a glycerophospholipid metabolic process
Child terms with annotated genes: phosphatidylethanolamine biosynthetic process (8); N-acylphosphatidylethanolamine metabolic process (1)
